GO0008237 metallopeptidase activity
Homo sapiens, miEAA, miRWalk GO mature

microRNAs (60):
hsa-let-7a-5p, hsa-let-7b-5p, hsa-let-7c-5p, hsa-miR-1-3p, hsa-miR-101-3p, hsa-miR-103a-3p, hsa-miR-106b-3p, hsa-miR-10b-5p, hsa-miR-122-5p, hsa-miR-124-3p, hsa-miR-125a-5p, hsa-miR-125b-5p, hsa-miR-126-3p, hsa-miR-126-5p, hsa-miR-128-3p, hsa-miR-1296-5p, hsa-miR-132-3p, hsa-miR-140-5p, hsa-miR-145-5p, hsa-miR-148b-3p, hsa-miR-155-5p, hsa-miR-16-5p, hsa-miR-181a-5p, hsa-miR-186-5p, hsa-miR-18a-3p,
hsa-miR-18a-5p, hsa-miR-191-3p, hsa-miR-192-5p, hsa-miR-193b-3p, hsa-miR-197-3p, hsa-miR-204-5p, hsa-miR-215-5p, hsa-miR-221-3p, hsa-miR-23a-3p, hsa-miR-23b-3p, hsa-miR-24-3p, hsa-miR-25-3p, hsa-miR-26b-5p, hsa-miR-27b-3p, hsa-miR-29a-3p, hsa-miR-29b-3p, hsa-miR-30a-5p, hsa-miR-30e-3p, hsa-miR-320a-3p, hsa-miR-335-5p, hsa-miR-361-5p, hsa-miR-373-3p, hsa-miR-421, hsa-miR-423-3p, hsa-miR-484,
hsa-miR-505-3p, hsa-miR-615-3p, hsa-miR-7-5p, hsa-miR-744-5p, hsa-miR-877-3p, hsa-miR-877-5p, hsa-miR-92a-3p, hsa-miR-93-5p, hsa-miR-941, hsa-miR-98-5p
